# Usher syndrome type 3 ORPHA:231183

Organism: Homo sapiens
Source: Enrichr library Orphanet Augmented 2021
Set type: genes associated with a disease
Resource: http://www.orphadata.org/

Genes (105):
- AC000367
- ADAM32 (ADAM metallopeptidase domain 32)
- AFG2A (AAA ATPase AFG2A)
- AGO3 (argonaute RISC catalytic component 3)
- AL023806
- ANKRD36 (ankyrin repeat domain 36)
- ANKRD36B (ankyrin repeat domain 36B)
- AP002962
- AP4S1 (adaptor related protein complex 4 subunit sigma 1)
- ARL17B (ARF like GTPase 17B)
- ARSG (arylsulfatase G)
- ASB3 (ankyrin repeat and SOCS box containing 3)
- ATAD2B (ATPase family AAA domain containing 2B)
- CA5A (carbonic anhydrase 5A)
- CCDC122 (coiled-coil domain containing 122)
- CCDC144A (coiled-coil domain containing 144A)
- CCDC30 (coiled-coil domain containing 30)
- CCDC66 (coiled-coil domain containing 66)
- CEP295 (centrosomal protein 295)
- CEP78 (centrosomal protein 78)
- CFAP92 (cilia and flagella associated protein 92 (putative))
- CLRN1 (clarin 1)
- CYB5R5 (cytochrome b5 reductase 5 (putative))
- DDHD1 (DDHD domain containing 1)
- EFCAB3 (EF-hand calcium binding domain 3)
- EYS (EGF-like photoreceptor maintenance factor)
- FAM228B (family with sequence similarity 228 member B)
- FBXO15 (F-box protein 15)
- GALR1 (galanin receptor 1)
- HARS1 (histidyl-tRNA synthetase 1)
- HELB (DNA helicase B)
- HNRNPA1P54 (heterogeneous nuclear ribonucleoprotein A1 pseudogene 54)
- HTN1 (histatin 1)
- KIAA0586 (KIAA0586)
- KIAA0825 (KIAA0825)
- KIAA1328 (KIAA1328)
- KIN (Kin17 DNA and RNA binding protein)
- KIR3DX1 (killer cell immunoglobulin like receptor, three Ig domains X1 (pseudogene))
- KLRD1 (killer cell lectin like receptor D1)
- KPNA5 (karyopherin subunit alpha 5)
- LHFPL5 (LHFPL tetraspan subfamily member 5)
- LINC02898 (long independently transcribed non-coding RNA 2898)
- MDM4 (MDM4 regulator of p53)
- MIPOL1 (mirror-image polydactyly 1)
- MMS22L (MMS22 like, DNA repair protein)
- MPHOSPH9 (M-phase phosphoprotein 9)
- MRPS17P1 (mitochondrial ribosomal protein S17 pseudogene 1)
- MT-TS2 (mitochondrially encoded tRNA serine 2 (AGU/C))
- MTO1 (mitochondrial tRNA translation optimization 1)
- MTRFR (mitochondrial translation release factor in rescue)
- NOPCHAP1 (NOP protein chaperone 1)
- NPAP1 (nuclear pore associated protein 1)
- OLA1P3 (OLA1 pseudogene 3)
- OPRM1 (opioid receptor mu 1)
- OR7D2 (olfactory receptor family 7 subfamily D member 2)
- PCDHA4 (protocadherin alpha 4)
- PCDHB1 (protocadherin beta 1)
- PDE6A (phosphodiesterase 6A)
- PGBD4 (piggyBac transposable element derived 4)
- PLEKHD1 (pleckstrin homology and coiled-coil domain containing D1)
- POU5F2 (POU domain class 5, transcription factor 2)
- PPIAL4G (peptidylprolyl isomerase A like 4G)
- PPP5D1P (PPP5 tetratricopeptide repeat domain containing 1, pseudogene)
- PUS7L (pseudouridine synthase 7 like)
- REXO1L1P (REXO1 like 1, pseudogene)
- RNFT2 (ring finger protein, transmembrane 2)
- RPAP2 (RNA polymerase II associated protein 2)
- S100PBP (S100P binding protein)
- SAG (S-antigen visual arrestin)
- SCAI (suppressor of cancer cell invasion)
- SCLT1 (sodium channel and clathrin linker 1)
- SHPRH (SNF2 histone linker PHD RING helicase)
- SLC14A2 (solute carrier family 14 member 2)
- SLC35E3 (solute carrier family 35 member E3)
- SLFN12L (schlafen family member 12 like)
- SPINK9 (serine peptidase inhibitor Kazal type 9)
- SUZ12P1 (SUZ12 pseudogene 1)
- TBC1D32 (TBC1 domain family member 32)
- TIGD1 (tigger transposable element derived 1)
- TMC2 (transmembrane channel like 2)
- TMEM212 (transmembrane protein 212)
- TNRC6B (trinucleotide repeat containing adaptor 6B)
- TPH2 (tryptophan hydroxylase 2)
- TRAPPC3L (trafficking protein particle complex subunit 3L)
- TYW5 (tRNA-yW synthesizing protein 5)
- WDPCP (WD repeat containing planar cell polarity effector)
- ZBTB25 (zinc finger and BTB domain containing 25)
- ZBTB37 (zinc finger and BTB domain containing 37)
- ZBTB8B (zinc finger and BTB domain containing 8B)
- ZC3H11D (zinc finger CCCH-type containing 11D)
- ZKSCAN3 (zinc finger with KRAB and SCAN domains 3)
- ZNF19 (zinc finger protein 19)
- ZNF26 (zinc finger protein 26)
- ZNF37BP (zinc finger protein 37B, pseudogene)
- ZNF382 (zinc finger protein 382)
- ZNF383 (zinc finger protein 383)
- ZNF493 (zinc finger protein 493)
- ZNF519 (zinc finger protein 519)
- ZNF527 (zinc finger protein 527)
- ZNF557 (zinc finger protein 557)
- ZNF611 (zinc finger protein 611)
- ZNF66 (zinc finger protein 66)
- ZNF674 (zinc finger protein 674)
- ZNF713 (zinc finger protein 713)
- ZNF891 (zinc finger protein 891)
